# L-glutamate transmembrane transporter activity

Organism: Macaca mulatta
Source: Gene Ontology annotations
Aspect: molecular function
Evidence codes: IBA biological aspect of ancestor; IEA electronic annotation

Enables the transfer of L-glutamate from one side of a membrane to the other. L-glutamate is the anion of 2-aminopentanedioic acid.

Genes annotated directly (3):
- SLC1A3 (solute carrier family 1 member 3): enables, IBA; IEA
- SLC1A6 (solute carrier family 1 member 6): enables, IBA; IEA
- SLC38A6 (solute carrier family 38 member 6): enables, IEA

Genes annotated directly: enables, IEA; IBA (5):
SLC25A22, SLC1A1, SLC1A2, SLC25A13, SLC25A12

Genes annotated directly: enables, IBA (7):
SLC17A6 SLC17A7 SLC17A8 SLC1A4 SLC1A5 SLC1A7 SLC25A18

Further genes annotated to more specific terms (1):
SLC7A11

Identifier: GO:0005313
Parent terms: is a dicarboxylic acid transmembrane transporter activity; is a acidic amino acid transmembrane transporter activity; is a L-amino acid transmembrane transporter activity
Child terms with annotated genes: high-affinity L-glutamate transmembrane transporter activity (3); cystine:glutamate antiporter activity (1); L-glutamate:proton antiporter activity (2); L-glutamate uniporter activity (3)
